Gene set: Macrophage Dysfunction
Species: Homo sapiens
Database: Enrichr library Elsevier Pathway Collection
Set type: genes taking part in a curated pathway
Resource: http://www.transgene.ru/disease-pathways/

Genes (41):
ATG12, ATG16L1, ATG5, CARD8, CASP1, CD4, CD40, CD8A, CYBB, ERN1, HSPA8, IFNG, IGF2R, IL18, IL1B, IL33, IL4, IRGM, LAMP2, LRRK2, MAP1LC3B, MAP3K7, MAPK8, MAVS, MIR196A1,
MIR196B, NCF4, NLRP3, NOD2, NOS2, PYCARD, RIPK2, STX10, STX16, TNF, TNFRSF1A, TRADD, TRAF2, VAMP3, VTI1A, XBP1
